Organism: Drosophila melanogaster
Source: Alliance of Genome Resources disease annotations
Evidence codes: IEA electronic annotation

Associated genes (1):
- ATP7 (ATP7): implicated via orthology, IEA based on ATP7A (Hsa), Atp7a (Mmu)

Disease: X-linked distal spinal muscular atrophy 3
A spinal muscular atrophy characterized by slowly progressive atrophy and weakness of distal muscles of hands and feet with absence of cognitive, pyramidal, or sensory impairment that has material basis in homozygous or hemizygous mutation in ATP7A on Xq21.1.
Identifier: DOID:0111196
Synonyms: ATP7A-related distal motor neuropathy; DSMAX; HMNX; SMAX3; X-linked dHMN3; X-linked distal hereditary motor neuronopathy
Parent terms: is a X-linked recessive disease; is a spinal muscular atrophy
